Organism: Homo sapiens
Source: Gene Ontology annotations
Aspect: biological process
Evidence codes: IEA electronic annotation; ISS sequence or structural similarity

Genes annotated directly (1):
- TAPBP (TAP binding protein): involved in, ISS; IEA

GO term: peptide antigen stabilization
Any process involved in maintaining the structure and integrity of a peptide antigen and preventing it from being degraded.
Identifier: GO:0050823
Parent terms: is a peptide stabilization; part of antigen processing and presentation of peptide antigen
